HOXD9 (homeobox D9)
Homo sapiens, ChEA3 tissue library, urinary

Content: genes co-expressed with the factor in samples of this tissue

Co-expressed genes (300):
MIB2, B4GALNT4, PAX2, PTOV1, REC8, HOXC6, UBALD1, ARHGAP33, HOXB5, COL9A2, CDH24, HOXD10, HOXC8, SCX, FBN3, PABPN1, AKAP8L, CCDC154, AGER, HOXC5, DMPK, HOXD4, ZSCAN1, AC009336.19, HEXD,
FGF17, TRPM5, HOXC9, C20orf96, RP11-213G2.5, MMP23B, PRRT2, SHISA8, GABBR1, PRSS50, TSPOAP1, BGLAP, PLA2G4B, PCBP4, SCNN1D, SLC22A17, HOXA5, PTMS, CRTC1, SIX5, IZUMO4, MATCAP1, EGFL8, PLPPR3, ATXN7L2,
EVL, RTL5, RHPN1, PCED1A, SSBP3, GPR173, SPPL2B, ANO8, SHC2, HOXC4, CLASRP, ULK1, ATAT1, HOXB6, COL13A1, UNCX, SMARCD3, LUC7L3, ATG4B, CNTFR, EBF4, GNB3, SPSB3, GIGYF1, MAGED4B,
SSBP4, AL513523.1, AL513523.2, RP11-579O24.1, HOXA4, WASH2P, SEMA6C, TMEM178A, WASH3P, FO538757.1, DLG4, CDK10, COL11A2, IL11RA, ELOBP4, SHD, OR51A7, ECEL1, DTX3, TSC2, SOCS5P2, NR2F1, SOBP, IQCN, MRPS21P7,
SAMD11, PIANP, ADM5, LRCH4, RP11-231C14.4, H2BW2, HOXC10, RPS15AP6, ATN1, BRSK1, CTD-2521M24.13, CROCC, ADGRL1, NOVA1, PLEKHG2, SNRNP70, FAM193B, MYO15B, LAG3, RP11-631M6.2, THOC6, ROR2, HOXA3, ADAMTS10, COL9A1,
TNFRSF25, HOXA2, DENND6B, UNK, NUP58P1, ZSCAN18, MAP2K7, CASP9, CTC-563A5.4, PHF1, PI4KAP2, TRABD2B, RP11-261B23.2, SRF, IP6K2, KCNN1, CCDC74B, SYNGAP1, EYA1, COL2A1, SMO, USP42, ADAMTS13, YJU2B, COL26A1,
RRP7BP, PLEKHG4B, UPF3AP3, OR6V1, MEF2B, PACS2, TTC28, RP13-395E19.4, CYCSP28, CYTH2, PCDHGC3, SLIT1, FAM156B, FTH1P6, NAB2, RP11-129O7.2, LCAT, GAPDHP66, OR52R1, MDK, MEX3A, CHRNA7, RP1-34B20.19, CDK11A, NLGN2,
ZNF362, ST8SIA2, GTF2IRD1, LUC7L, LPAR2, SIX2, HOXD11, AUTS2, C1QTNF4, DISP3, BAHCC1, CCNL2, TBKBP1, CENPT, MXD3, APBB3, POU5F1P6, CEACAM19, TCF7L1, RPS26P11, FIZ1, C2CD4C, CDH20, TEAD2, RP11-261B23.1,
NPAS4, PILRB, RP11-1212A22.4, MTATP6P27, DMRT3, EFS, ITGA8, GDNF, B4GALNT3, TMEM259, ST6GALNAC4P1, BRICD5, RP11-524C21.1, LENG8, SRRT, NPIPP1, NNAT, ELAVL4, NFATC4, GGA1, NR2F2, JUND, UPF3A, PNKP, ACAP3,
KNDC1, WHRN, ANKRD11, DNM1, ZNF467, WASH7P, KMT5C, RP11-407N8.4, CACNA1H, CDH15, PPP1R12C, CEP164, C1QTNF12, CHKB, RHOT2, CES5AP1, NPIPB11, CDK3, ZNF821, SH2B1, CPAMD8, HIP1R, LRRC4B, UBXN11, FOSL1P1,
YJEFN3, FOXC2, RARA, MSI1, RBM25, NPIPA1, TRIM45, OR51A3P, NSUN5P2, ARGLU1, ZBTB46, ACIN1, CDK11B, NTN5, CDK5RAP3, CACNB1, RP13-608F4.5, AC139712.2, RFX1, ERF, ZMAT4, AC005776.1, MAMDC4, PNISR, PKDCC,
BCL7A, GRIK5, GAL3ST3, SEPTIN6, PRR36, MEOX1, MEIS3, SPACA6, DYNC2I1, CH17-5A7.1, CPXM1, RP11-2H8.4, RP11-57G22.1, SMARCA4, UNC5C, INTS15, HMGN1P15, BOC, HOXD3, CFAP251, IFT140, PI4KAP1, NXF1, RP5-867C24.1, RAB11B
